Organism: Homo sapiens
Source: ChEA3, Enrichr query co-occurrence library
Content: the 300 genes that most often appear with the factor in gene lists submitted for enrichment analysis

Co-occurring genes (298):
NCOA3, ITM2C, BHLHE40, JUND, EGR1, MYC, PKN1, CEBPB, CTDSP2, JUN, FOS, ACTB, PXDN, FTH1, JUNB, MRPS12, NCOR2, HOOK2, DDR2, MAX, SREBF1, PRKCSH, NFIC, KLF6, EEF2,
TRAF3, HHAT, MTCH1, RXRA, MAZ, MRPS7, AKT1, UBTF, HMGA1, MLF2, SP1, DNPEP, DDOST, ACTG1, ZFP36L2, STAT3, YBX1, HSPA8, TCF7L1, MXI1, FOSL2, GNAS, ALDOA, TLE5, YY1,
SMAD3, MKNK2, DDIT4, STAT1, ZBTB7A, RPLP0, ETS1, PRNP, EPRS1, CTSD, NFKB1, P4HB, IRF1, RUNX1, TXNIP, PKM, PLEC, APP, NR3C1, KLF4, PDPK1, ATF4, CDKN1A, CIRBP, GNPDA1,
SQSTM1, CUX1, RPS9, SRCAP, CEBPD, LRIG1, GAPDH, EEF1A1, HIF1A, LGALS1, HSP90AB1, THRA, TRIM28, GRINA, HOOK1, YWHAZ, RARA, POLR1G, NR5A1, CEBPA, MEF2D, VEGFA, PFN1, NFKBIA, GNAI2,
MYH9, RELA, RPS19, EFNA2, MAPK3, MCL1, ZFP36, SLC3A2, KLF13, FOXO3, GRN, MXD4, EIF1, BSG, BTG1, ZFP36L1, CFL1, LMNA, RPL36, CTBP1, FASN, HSP90AA1, ZMIZ1, TCF7L2, E2F1,
CSTB, GDF15, CSK, ID2, GPX4, USF1, FEM1C, BCL3, CAPZB, TSC22D1, SREBF2, RHOC, HSPB1, RPL28, TPM1, BIN1, SET, CCND1, ACTN1, BTG2, HNRNPH1, PTMA, ARHGDIA, NAPSA, PABPC1,
EEF1D, NFIX, GADD45B, NOP53, TUBA1A, GLUL, ATF3, CAPNS1, RPL14, KLF10, TUBA1B, MELTF, MNT, GNB2, DUSP12, RPS14, PTP4A3, XBP1P1, TUBB2A, HDGF, CD81, CKB, PTBP1, ARPC1B, SP3,
ZFHX3, CITED2, JARID2, FLNB, GPX1, MRPL13, BCL6, VEGFB, CREB1, PEBP1, RPS15, NFE2L1, RHOB, ENO1, AHNAK, B2M, PCBP2, ZYX, MRPL41, PCBP1, HNRNPL, RPLP1, FANCA, FOXP1, RPS3,
VIM, IER2, MRTFA, CALR, RTN4, ETS2, PSMA7, TPI1, TAGLN2, RPLP2, ACTN4, SGK1, PRDX1, TTYH3, RPL13A, SOX4, ITM2B, SMIM29, FTL, PLPPR3, GATAD2A, CXCR4, EHD1, CST3, SOCS3,
GSN, HNRNPU, APOE, LY6E, CCND3, CTSB, PTPRF, RACK1, RPL8, NAP1L1, TGFB1, SLC7A5, NDRG1, RPS2, DNMT3A, UBC, RPS16, ITGB1, PPIA, PIK3R1, ARID3A, NUCLEOLIN, NPPC, SNRNP70, IRF2BP2,
AURKB, NFIA, LDHA, AP2M1, LRRFIP1, POLR1B, ID3, TSC22D3, NFIB, HMGB1, CHD4, IRF2, MYB, WBP2, CELSR1, RPS5, TCF12, RPS24, TPT1, RNASE1, FXYD5, CD44, SMARCA4, GSTP1, CTDSP1,
NR1H2, ESRRA, MTA1, SLC2A1, COX6B1, RPS11, DPYSL2, NFATC1, VASP, PRMT1, MAPK14, NFYA, NR2F2, NR2F6, ILF3, GATD3, MAT2A, CIC, CTNNB1, C1D, CD63, NR4A1, RPL11

Transcription factor: USF2 (upstream transcription factor 2, c-fos interacting)
